# Cognitive Deterioration

Organism: Homo sapiens
Source: Harmonizome dataset DisGeNET Gene-Disease Associations
Set type: disease
Association: gene-disease associations curated from genetic association studies
Measurement: genetic association by data aggregation from genome-wide association and other genetic association studies

Genes (38):
IL1B ICAM1 CCL11 C9orf72 WDR45 SYNJ1 ACHE SPAST PNP ZFYVE26 IDE EBI3 NPTN IL6 RNH1 IL1A HTR6 PSEN1 IFNL3 APP IL18R1 IGF1 MX1 CHI3L1 VCAM1
IL15 AGER NRGN ACE ALB CYP46A1 HTT BDNF NR3C1 APOE COMT FAS BCHE

Link: https://www.disgenet.org/browser/0/1/0/C0854193
